Set: External Exotoses
Species: Homo sapiens
Database: Harmonizome dataset DisGeNET Gene-Disease Associations
Link: https://www.disgenet.org/browser/0/1/0/C0015302
Set type: disease
Association: gene-disease associations curated from genetic association studies
Measurement: genetic association by data aggregation from genome-wide association and other genetic association studies

Genes (107):
CD14, DOT1L, ZNF253, FOXP3, CD44, NCF1, MT-CO2, DKK1, IL17A, F2RL1, CD68, TRIM13, HDAC4, GADD45B, EGF, CCL2, SOCS3, UCMA, TGFB1, TCF7L2, TUFT1, COL2A1, VDR, VEGFA, UBE2V1,
ADAM15, ASPN, HSPG2, HSPA14, THBS1, PEDS1-UBE2V1, SLC25A32, MATN3, PIP, EXT1, BMP2, RSPO3, IGF1, DMD, IL1B, KAT6B, CTSK, DCN, JAK2, LBP, EXT2, CASR, AKT1, FOS, MMP13,
TRPS1, BEST1, PTPN11, MINK1, SPG7, ZNF436, TNF, PRG4, CTNNB1, TNFRSF11B, RREB1, ADH1B, GNAQ, CPB1, TGFB3, CPB2, CXADR, PPP1R2C, LRP5, STAT3, CCR2, CMC1, FGF2, HAPLN1, CD59,
FTH1, CCL17, ZNF763, CRP, CAPG, EXTL3, HPSE, CXCL8, WNT10B, NR1I3, IL6, HSPD1, CD46, PRKAR1A, THBS2, SOST, TGFB2, CD163, CTSB, SPP1, ZNF629, CCN2, RUNX2, KL, PEDS1,
ARR3, ITGAM, ACLY, LEP, ZNF569, NGF, MMP3
